Organism: Homo sapiens
Source: Enrichr library lncHUB lncRNA Co-Expression
Set type: genes whose expression correlates most with the named gene across public RNA-seq samples
Resource: https://amp.pharm.mssm.edu/lnchub/

Genes (100):
- APBA2 (amyloid beta precursor protein binding family A member 2)
- APBB1 (amyloid beta precursor protein binding family B member 1)
- ASTN1 (astrotactin 1)
- ATAT1 (alpha tubulin acetyltransferase 1)
- B3GAT1 (beta-1,3-glucuronyltransferase 1)
- B4GAT1 (beta-1,4-glucuronyltransferase 1)
- BACE1 (beta-secretase 1)
- BRD3OS (BRD3 opposite strand)
- C12orf76 (chromosome 12 open reading frame 76)
- CASTOR3P (CASTOR family member 3, pseudogene)
- CLASP2 (cytoplasmic linker associated protein 2)
- CLCN6 (Cl-/H+ antiporter 6)
- CLIP3 (CAP-Gly domain containing linker protein 3)
- CRMP1 (collapsin response mediator protein 1)
- CRTC1 (CREB regulated transcription coactivator 1)
- DCAKD (dephospho-CoA kinase domain containing)
- DDX25 (DEAD-box helicase 25)
- DEAF1 (DEAF1 transcription factor)
- DENND5A (DENN domain containing 5A)
- DNAJC18 (DnaJ heat shock protein family (Hsp40) member C18)
- DSCAML1 (DS cell adhesion molecule like 1)
- ELAVL3 (ELAV like RNA binding protein 3)
- FAM120C (family with sequence similarity 120 member C)
- FAM168A (family with sequence similarity 168 member A)
- FYN (FYN proto-oncogene, Src family tyrosine kinase)
- GDI1 (GDP dissociation inhibitor 1)
- GNAO1 (G protein subunit alpha o1)
- GPR173 (G protein-coupled receptor 173)
- GPRC5B (G protein-coupled receptor class C group 5 member B)
- GRID1 (glutamate ionotropic receptor delta type subunit 1)
- GRIK4 (glutamate ionotropic receptor kainate type subunit 4)
- GRIK5 (glutamate ionotropic receptor kainate type subunit 5)
- HABP4 (hyaluronan binding protein 4)
- ICA1L (islet cell autoantigen 1 like)
- IGIP (IgA inducing protein)
- IQCK (IQ motif containing K)
- LRRC4C (leucine rich repeat containing 4C)
- MAPK8IP1 (mitogen-activated protein kinase 8 interacting protein 1)
- MORN4 (MORN repeat containing 4)
- MTSS2 (MTSS I-BAR domain containing 2)
- MVB12B (multivesicular body subunit 12B)
- NAP1L3 (nucleosome assembly protein 1 like 3)
- NCAM1 (neural cell adhesion molecule 1)
- NLGN2 (neuroligin 2)
- NOVA2 (NOVA alternative splicing regulator 2)
- NRXN2 (neurexin 2)
- NUDT3 (nudix hydrolase 3)
- OTUD7A (OTU deubiquitinase 7A)
- PACS2 (phosphofurin acidic cluster sorting protein 2)
- PCDHGA1 (protocadherin gamma subfamily A, 1)
- PCDHGA10 (protocadherin gamma subfamily A, 10)
- PCDHGA11 (protocadherin gamma subfamily A, 11)
- PCDHGA12 (protocadherin gamma subfamily A, 12)
- PCDHGA2 (protocadherin gamma subfamily A, 2)
- PCDHGA3 (protocadherin gamma subfamily A, 3)
- PCDHGA4 (protocadherin gamma subfamily A, 4)
- PCDHGA5 (protocadherin gamma subfamily A, 5)
- PCDHGA6 (protocadherin gamma subfamily A, 6)
- PCDHGA7 (protocadherin gamma subfamily A, 7)
- PCDHGA8 (protocadherin gamma subfamily A, 8)
- PCDHGA9 (protocadherin gamma subfamily A, 9)
- PCDHGB1 (protocadherin gamma subfamily B, 1)
- PCDHGB2 (protocadherin gamma subfamily B, 2)
- PCDHGB3 (protocadherin gamma subfamily B, 3)
- PCDHGB4 (protocadherin gamma subfamily B, 4)
- PCDHGB5 (protocadherin gamma subfamily B, 5)
- PCDHGB6 (protocadherin gamma subfamily B, 6)
- PCDHGB7 (protocadherin gamma subfamily B, 7)
- PCDHGC3 (protocadherin gamma subfamily C, 3)
- PCDHGC4 (protocadherin gamma subfamily C, 4)
- PCDHGC5 (protocadherin gamma subfamily C, 5)
- PHF21A (PHD finger protein 21A)
- PHYHIPL (phytanoyl-CoA 2-hydroxylase interacting protein like)
- PIANP (PILR alpha associated neural protein)
- PNMA1 (PNMA family member 1)
- POU6F1 (POU class 6 homeobox 1)
- PPP2R2B (protein phosphatase 2 regulatory subunit Bbeta)
- RAB41 (RAB41, member RAS oncogene family)
- RIC3 (RIC3 acetylcholine receptor chaperone)
- RNF214 (ring finger protein 214)
- RTN3 (reticulon 3)
- RUFY3 (RUN and FYVE domain containing 3)
- SCD5 (stearoyl-CoA desaturase 5)
- SIK3 (SIK family kinase 3)
- SRGAP3 (SLIT-ROBO Rho GTPase activating protein 3)
- SYT11 (synaptotagmin 11)
- THRA (thyroid hormone receptor alpha)
- TLCD5 (TLC domain containing 5)
- TNPO2 (transportin 2)
- USP11 (ubiquitin specific peptidase 11)
- VPS11 (VPS11 core subunit of CORVET and HOPS complexes)
- ZBTB47 (zinc finger and BTB domain containing 47)
- ZFP2 (ZFP2 zinc finger protein)
- ZNF177 (zinc finger protein 177)
- ZNF34 (zinc finger protein 34)
- ZNF425 (zinc finger protein 425)
- ZNF471 (zinc finger protein 471)
- ZNF559-ZNF177 (ZNF559-ZNF177 readthrough)
- ZNF843 (zinc finger protein 843)
- ZNF853 (zinc finger protein 853)

Set: BACE1-AS
